Epithelioma
Homo sapiens, Enrichr library DisGeNET

Set type: genes associated with a disease
Resource: https://www.disgenet.org

Genes (297):
ABCB1, ACAT1, ACSL5, ADAM15, ADAM17, ADAMTS1, AFP, AKT1, ALK, ALOX5, ANIB1, ANXA2, APH1A, AR, AS3MT, BAX, BCL2, BCL2L10, BCL2L11, BDNF, BGLAP, BIRC2, BIRC3, BRAF, BRCA1,
BRD2, CA9, CASP8, CAT, CCNB1, CD40, CD44, CD53, CD68, CD70, CD82, CDH1, CDKN2A, CDKN2B, CEACAM5, CKAP4, CLDN3, CLIC4, CLU, CNKSR1, COL1A1, CSF1, CSF1R, CST6, CST9,
CTNNB1, CTSB, CXCL11, CXCL8, CYP19A1, DAB2, DAXX, DIAPH3, DPYD, EGF, EGFL7, EGFR, EGR1, EI24, EIF2S1, EIF3E, EPCAM, ERAS, ERBB2, ERBB3, ERVK-18, ERVK-20, ERVW-1, ESR1, EWSR1,
EXOSC5, EZH2, F2R, FAP, FAS, FASN, FBLN1, FBXO7, FBXW11, FBXW7, FEZ1, FGF2, FGFR2, FHIT, FKBP10, FLT1, FN1, FOXL2, FSCN1, FSHR, FST, FUT1, GJA8, GPC3, GPNMB,
GTF2I, HAS1, HDAC3, HEATR6, HGF, HHEX, HIP1, HLA-G, HMGA1, HMGB1, HNF1A, HNF4A, HOXA7, HPGD, HPSE, HRAS, HSD17B7, HSF1, HSPA14, HSPD1, ID2, IFNA1, IFNA13, IGF1, IGF1R,
IGFBP7, IL2, IL27RA, IL6, INHBE, ITGAE, JAG2, KDR, KIT, KITLG, KLHL27, KLK4, KLRC4-KLRK1, KLRK1, KRAS, KRT14, KRT17, KRT19, KRT8, KSR1, LAMB1, LATS1, LEF1, LEP, LGALS1,
LGR6, LIN28A, LINC01194, LMO4, LOX, LSR, LTF, LYPD5, MAP2K1, MAP2K7, MAT1A, MB, MDK, MEIS1, MET, MGMT, MICA, MIR141, MIR143, MIR145, MIR148A, MIR200C, MIR21, MIR214, MMP1,
MMP13, MMP14, MMP2, MMP21, MMP23A, MMP23B, MMP26, MMP7, MMP9, MRC2, MSH2, MST1R, MTA1, MUC1, MUC16, MUC4, MYB, MYC, NBR1, NCOA3, NEU1, NEURL1, NFIB, NGF, NGFR,
NOTCH3, NOX1, NPC1, NR0B2, NR1I2, NTRK1, NUTM1, ODAM, ODC1, PCNA, PDLIM7, PGP, PHC3, PIK3CA, PIK3CB, PIK3CD, PIK3CG, PLAU, POSTN, POU2F1, PPARG, PROM1, PSD4, PSMB9, PTEN,
PTGS2, PTK6, PTPN12, PTPN6, PTPRJ, PWAR1, RAD50, RAG1, RAP1GAP, RAP2B, RARB, RASSF1, RND3, RPE65, RTEL1, RUNX1, RUNX3, SAT2, SCD, SDC1, SEMA3C, SERPINA1, SERPINE1, SFPQ, SFRP5,
SGK1, SLC22A1, SLC52A2, SNAI1, SNAI2, SNED1, SP1, SPP1, SRA1, ST14, TACSTD2, TBC1D9, TBX2, TBX5, TCF7, TEC, TERT, TFE3, TGFA, TGFB1, TGFB2, TIMP2, TMPRSS2, TNF, TNFAIP6,
TNFRSF10B, TNFSF11, TP53, TP63, TRBV20OR9-2, TRIM62, TSC1, TSC2, TSG101, TSPO, TTN, TYMS, UBD, UMPS, UVRAG, VEGFA, VHL, VIM, WNT4, WT1, ZEB1, ZNF154
